Organism: Mus musculus
Source: Gene Ontology annotations
Aspect: biological process
Evidence codes: IEA electronic annotation; IMP mutant phenotype; ISO sequence orthology

Genes annotated directly (9):
- Ptn (pleiotrophin): involved in, IMP PMID:30497772
- Zfp365 (zinc finger protein 365): involved in, IMP PMID:25983680
- Cc2d1a (coiled-coil and C2 domain containing 1A): acts upstream of or within, IMP (part of social behavior; occurs in neuron; occurs in forebrain) PMID:26826102
- Chrna7 (cholinergic receptor, nicotinic, alpha polypeptide 7): involved in, IMP (occurs in primary somatosensory area barrel field layer 2/3) PMID:23270857
- Cntnap2 (contactin associated protein-like 2): involved in, IMP PMID:23074245
- Sult4a1 (sulfotransferase family 4A, member 1): involved in, ISO; IEA
- Phactr1 (phosphatase and actin regulator 1): involved in, IMP PMID:30256902
- Igf2bp1 (insulin-like growth factor 2 mRNA binding protein 1): involved in, ISO; IEA
- Tpbg (trophoblast glycoprotein): acts upstream of or within, IMP (occurs in olfactory granule cell) PMID:22323733; IMP (occurs in olfactory granule cell) PMID:27488640

Genes annotated directly: involved in, ISO (5):
- Dock4 (dedicator of cytokinesis 4)
- Atg7 (autophagy related 7)
- Afdn (afadin, adherens junction formation factor)
- Grip1 (glutamate receptor interacting protein 1)
- Atg16l1 (autophagy related 16 like 1)

Further genes annotated to more specific terms (3):
- Nrp1 (neuropilin 1)
- Sema3a (sema domain, immunoglobulin domain (Ig), short basic domain, secreted, (semaphorin) 3A)
- Taok2 (TAO kinase 2)

GO term: dendrite arborization
The process in which the anatomical structures of a dendritic tree are generated and organized into dendritic branches.
Identifier: GO:0140059
Parent terms: is a dendrite morphogenesis; is a neuron projection arborization
Child terms with annotated genes: basal dendrite arborization (3); apical dendrite arborization (1)
